anauxetic dysplasia 3
Rattus norvegicus, Alliance of Genome Resources disease annotations

A spondyloepimetaphyseal dysplasia that is characterized by severe short stature, brachydactyly, skin laxity, joint hypermobility, and joint dislocations and that has material basis in homozygous mutation in the NEPRO gene on chromosome 3q13.

Identifier: DOID:0080963
Synonyms: ANXD3; NEPRO-RELATED CONDITION
Parent terms: is a autosomal recessive disease; is a anauxetic dysplasia
Evidence codes: IEA electronic annotation

Associated genes (1):
- Rmp64 (ribonuclease MRP subunit p64): implicated via orthology, IEA based on RMP64 (Hsa)
